Organism: Homo sapiens
Source: Enrichr
Each entry lists genes annotated to a Gene Ontology molecular function.

CERT1, CPTP, GLTP, GLTPD2, PLA2G4A, PLEKHA8 (Ceramide 1-Phosphate Binding (GO:1902387))
CERT1, CPTP, GLTP, GLTPD2, MTTP, PLEKHA8 (Ceramide 1-Phosphate Transfer Activity (GO:1902388))
CERT1, CPTP, GLTP, GLTPD2, MTTP, PLEKHA8, PLTP (Ceramide Transfer Activity (GO:0120017))
CHI3L1, CHI3L2, CHIA, CHIT1, CTBS, OVGP1 (Chitinase Activity (GO:0004568))
ANO9, CFTR, STX1A, STX7, STX8, VAMP8, VTI1B (Chloride Channel Inhibitor Activity (GO:0019869))
ABCA1, HSPD1, LCAT, SCARB1, TREM2 (Apolipoprotein A-I Binding (GO:0034186))
APMAP, CA1, CA2, PON1, PON2, PON3 (Arylesterase Activity (GO:0004064))
ABCA3, ATP10A, ATP10B, ATP8B1, ATP8B2 (Phosphatidylcholine Flippase Activity (GO:0140345))
CALY, CLTC, CLTCL1, HIP1, HIP1R, NSG1, NSG2 (Clathrin Light Chain Binding (GO:0032051))
ITGA1, ITGA10, ITGA11, ITGA2, ITGB1 (Collagen Binding Involved in Cell-Matrix Adhesion (GO:0098639))
DDR1, DDR2, ITGA11, ITGA2, OSCAR (Collagen Receptor Activity (GO:0038064))
ATP7A, ATP7B, SLC11A2, SLC31A1, SLC31A2, SLC39A11 (Copper Ion Transmembrane Transporter Activity (GO:0005375))
INPP1, INPP4A, INPP4B, INPP5K, MINPP1 (Inositol Bisphosphate Phosphatase Activity (GO:0016312))
IP6K1, IP6K2, IP6K3, PPIP5K1, PPIP5K2 (Diphosphoinositol Pentakisphosphate Kinase Activity (GO:0000829))
AGRP, ASIP, MRAP, MRAP2, POMC (Melanocortin Receptor Binding (GO:0031779))
AMY1A, AMY1B, AMY1C, AMY2A, AMY2B (Amylase Activity (GO:0016160))
APOA2, APOL2, APOL5, HSPD1, PLTP, SCARB1, TREM2 (High-density Lipoprotein Particle Binding (GO:0008035))
GLRA1, GLRA2, GLRA3, GLRB, GRIN1, GRIN3A, GRIN3B, TRPV1 (Extracellular Ligand-Gated Monoatomic Ion Channel Activity (GO:0005230))
HNRNPU, PIWIL1, PIWIL2, PIWIL3, PIWIL4, TEX19 (PiRNA Binding (GO:0034584))
ACSF2, ACSM1, ACSM2A, ACSM3, ACSM4, ACSS3 (Medium-chain Fatty acid-CoA Ligase Activity (GO:0031956))
CYB5R1, CYB5R2, CYB5R3, CYB5R4, CYB5R5, NQO1 (Cytochrome-b5 Reductase Activity, Acting on NAD(P)H (GO:0004128))
CBR3, CBR4, NQO1, NQO2, RTN4IP1, VAT1, VAT1L (NAD(P)H Dehydrogenase (Quinone) Activity (GO:0003955))
AKAP6, SUN1, SUN2, SYNE1, SYNE2, SYNE3 (Cytoskeleton-nuclear Membrane Anchor Activity (GO:0140444))
SLC5A1, SLC5A2, SLC5A3, SLC5A4, SLC5A9, SLC60A2 (D-glucose:sodium Symporter Activity (GO:0005412))
ELOVL1, ELOVL2, ELOVL3, ELOVL4, ELOVL5, ELOVL6, ELOVL7 (Fatty Acid Elongase Activity (GO:0009922))
DICER1, DNASE1, DNASE1L1, DNASE1L2, DNASE1L3 (Deoxyribonuclease I Activity (GO:0004530))
FBP1, FBP2, PFKFB1, PFKFB2, PFKFB3, PFKFB4, TIGAR (Sugar-phosphatase Activity (GO:0050308))
ACAA1, ACOX1, ACOX2, ACOX3, ACOXL, CRAT (Acyl-CoA Oxidase Activity (GO:0003997))
CLCF1, CNTF, CRLF1, IL6ST, LIFR, OSMR (Ciliary Neurotrophic Factor Receptor Binding (GO:0005127))
HINT1, SENP1, SENP2, SENP3, SENP5, USPL1 (DeSUMOylase Activity (GO:0016929))
SLC23A1, SLC2A1, SLC2A10, SLC2A14, SLC2A2, SLC2A3, SLC2A6, SLC2A8 (Dehydroascorbic Acid Transmembrane Transporter Activity (GO:0033300))
CPT1A, CPT1B, CPT1C, CPT2, CRAT, CROT (Carnitine O-acyltransferase Activity (GO:0016406))
CHST11, CHST13, CHST14, CHST8, CHST9 (Dermatan 4-Sulfotransferase Activity (GO:0001537))
CHST11, CHST13, CHST14, CHST8, CHST9, UST (Dermatan Sulfotransferase Activity (GO:0120534))
PRKCD, PRKCE, PRKCI, PRKCQ, PRKD1, PRKD2, PRKD3 (Diacylglycerol-dependent, Calcium-Independent Serine/Threonine Kinase Activity (GO:0004699))
CD14, CD180, LY96, SCARB1, TLR1, TLR2, TLR4, TLR6 (Lipopolysaccharide Immune Receptor Activity (GO:0001875))
AVPR1A, AVPR1B, AVPR2, INPP5K, NLRP6, OXTR (Vasopressin Receptor Activity (GO:0005000))
NUDT10, NUDT11, NUDT3, NUDT4, NUDT4B (Diphosphoinositol-polyphosphate Diphosphatase Activity (GO:0008486))
NUDT10, NUDT11, NUDT3, NUDT4, NUDT4B (Bis(5'-adenosyl)-hexaphosphatase Activity (GO:0034431))
ABCC4, LRRC8A, SLC17A9, SLC19A1, SLC46A2 (Guanine Nucleotide Transmembrane Transporter Activity (GO:0001409))

Collection: GO Molecular Function 2026
